microRNA set: LCOR
Species: Homo sapiens
Database: miEAA, NPInter precursor

microRNAs (2):
hsa-mir-107 hsa-mir-6807
